monooxygenase activity
Rattus norvegicus, Gene Ontology annotations

Catalysis of the incorporation of one atom of molecular oxygen (O2) into the substrate and the reduction of the other atom of O2 to water.

Identifier: GO:0004497
Parent terms: is a oxidoreductase activity
Child terms with annotated genes: arachidonate monooxygenase activity (38); steroid hydroxylase activity (38); retinoic acid 4-hydroxylase activity (7); oxidoreductase activity, acting on paired donors, with incorporation or reduction of molecular oxygen, NAD(P)H as one donor, and incorporation of one atom of oxygen (36); oxidoreductase activity, acting on paired donors, with incorporation or reduction of molecular oxygen, reduced flavin or flavoprotein as one donor, and incorporation of one atom of oxygen (86); oxidoreductase activity, acting on paired donors, with incorporation or reduction of molecular oxygen, reduced iron-sulfur protein as one donor, and incorporation of one atom of oxygen (14); oxidoreductase activity, acting on paired donors, with incorporation or reduction of molecular oxygen, reduced pteridine as one donor, and incorporation of one atom of oxygen (7); oxidoreductase activity, acting on paired donors, with incorporation or reduction of molecular oxygen, reduced ascorbate as one donor, and incorporation of one atom of oxygen (4); oxidoreductase activity, acting on paired donors, with incorporation or reduction of molecular oxygen, another compound as one donor, and incorporation of one atom of oxygen (8); limonene monooxygenase activity (3); deoxyhypusine monooxygenase activity (1); inositol oxygenase activity (1); all-trans retinoic acid 18-hydroxylase activity (2); secalciferol 1-monooxygenase activity (1); linoleic acid epoxygenase activity (4); 20-hydroxy-leukotriene B4 omega oxidase activity (1); 20-aldehyde-leukotriene B4 20-monooxygenase activity (1)
Aspect: molecular function
Evidence codes: IBA biological aspect of ancestor; IDA direct assay; IEA electronic annotation; ISO sequence orthology; ISS sequence or structural similarity; NAS non-traceable author statement; TAS traceable author statement

Genes annotated directly (33):
- Cyp1a1 (cytochrome P450, family 1, subfamily a, polypeptide 1): enables, IDA PMID:12054491; IDA PMID:12464257; IDA PMID:12907239; IDA PMID:8765131; 2 more
- Cyp1a2 (cytochrome P450, family 1, subfamily a, polypeptide 2): enables, IDA PMID:12162855; IEA; ISO
- Cyp1b1 (cytochrome P450, family 1, subfamily b, polypeptide 1): enables, IDA PMID:15258110; IDA PMID:23821647; IEA; ISO
- Cyp26a1 (cytochrome P450, family 26, subfamily a, polypeptide 1): enables, IEA; IBA
- Cyp26b1 (cytochrome P450, family 26, subfamily b, polypeptide 1): enables, IEA; IBA
- Cyp26c1 (cytochrome P450, family 26, subfamily C, polypeptide 1): enables, IEA; IBA
- Cyp2a3 (cytochrome P450, family 2, subfamily a, polypeptide 3): enables, TAS PMID:12167220; IEA
- Cyp2b3 (cytochrome P450, family 2, subfamily b, polypeptide 3): enables, TAS PMID:3396451; IEA; ISO
- Cyp2c11 (cytochrome P450, subfamily 2, polypeptide 11): enables, IDA PMID:15766564; IEA
- Cyp2c13 (cytochrome P450, family 2, subfamily c, polypeptide 13): enables, TAS PMID:2325668; IEA
- Cyp2c22 (cytochrome P450, family 2, subfamily c, polypeptide 22): enables, NAS PMID:2263625; TAS PMID:2263625; IEA
- Cyp2c23 (cytochrome P450, family 2, subfamily c, polypeptide 23): enables, IDA PMID:15766564; IEA
- Cyp2c6 (cytochrome P450, family 2, subfamily C, polypeptide 6): enables, IDA PMID:15019098; NAS PMID:3015936; IEA; ISO
- Cyp2c6v1l1 (cytochrome P450, family 2, subfamily C, polypeptide 6, variant 1 like 1): enables, IDA PMID:15019098; NAS PMID:3015936; IEA; ISO
- Cyp2d1 (cytochrome P450, family 2, subfamily d, polypeptide 1): enables, IDA PMID:9434752; IEA
- Cyp2d2 (cytochrome P450, family 2, subfamily d, polypeptide 2): enables, TAS PMID:2107330; IDA PMID:9434752; IEA
- Cyp2d3 (cytochrome P450, family 2, subfamily d, polypeptide 3): enables, IDA PMID:9434752; IEA
- Cyp2d4 (cytochrome P450, family 2, subfamily d, polypeptide 4): enables, IDA PMID:8910433; IEA; ISO
- Cyp2d5 (cytochrome P450, family 2, subfamily d, polypeptide 5): enables, TAS PMID:2107330; IEA
- Cyp2e1 (cytochrome P450, family 2, subfamily e, polypeptide 1): enables, TAS PMID:11804847; IEA; ISO
- Cyp2f4 (cytochrome P450, family 2, subfamily f, polypeptide 4): enables, IDA PMID:15509722; IEA
- Cyp2g1 (cytochrome P450, family 2, subfamily g, polypeptide 1): enables, TAS PMID:2708343; IEA
- Cyp3a2 (cytochrome P450, family 3, subfamily a, polypeptide 2): enables, IDA PMID:12971802; IEA; ISO
- Cyp3a9 (cytochrome P450, family 3, subfamily a, polypeptide 9): enables, IEA; ISS
- Cyp4a8 (cytochrome P450, family 4, subfamily a, polypeptide 8): enables, IDA PMID:11139583; IEA
- Cyp4b1 (cytochrome P450, family 4, subfamily b, polypeptide 1): enables, TAS PMID:11311483; IEA
- Fmo1 (flavin containing dimethylaniline monoxygenase 1): enables, IDA PMID:8504165; IEA; ISO
- Fmo2 (flavin containing dimethylaniline monoxygenase 2): enables, ISO
- Fmo3 (flavin containing dimethylaniline monoxygenase 3): enables, TAS PMID:11996886
- Fmo4 (flavin containing dimethylaniline monoxygenase 4): enables, NAS PMID:12488558; ISS; IEA; ISO
- Fmo5 (flavin containing dimethylaniline monoxygenase 5): enables, ISO
- LOC134485234 (cytochrome P450 2C6-like): enables, IDA PMID:15019098; NAS PMID:3015936; IEA; ISO
- Th (tyrosine hydroxylase): enables, IDA PMID:33381; IEA

Genes annotated directly: enables, IEA (79):
Cyp2c66, Moxd1, Cyp2ab1, Cyp2a2, Cyp2b12, Cyp2b14, Cyp17a1, AABR07004560.1, Cyp20a1, Cyp2j10, Cyp3a18, Cyp7b1, Cyp2ac1, Moxd2, Cyp8b1, LOC100912642, Cyp4f6, Cyp3a62, Cyp4v3, Cyp7a1, Cyp21a1, LOC103691092, Cyp2c24, Cyp46a1, LOC134484015,
Cyp4x1, Cyp2b21, Cyp3a73, Cyp27a1, Coq6, Cyp2t1, Ptgis, LOC134483996, Coq7, Cyp4a2l1, Pam, Cyp2u1, Cyp2c12, Cyp11a1, Cyp4f5, Cyp24a1, Cyp19a1, Cyp11b2, Cyp3a23-3a1, Cyp4a2, Cyp4a3, Cyp2c7l1, Cyp11b2l1, Cyp11b3, Cyp51,
Cyp39a1, Tph1, Cyp4f18, Cyp2b2, Cyp2j4, Cyp4f4, Cyp27b1, LOC120098584, LOC100911718, Pah, Cyp4f37, Cyp4f40, Cyp2r1, Tph2, Cyp4f1, Dbh, Cyp2a1, Cyp11b1, AABR07054614.1, Cyp2c7, Cyp2b15, Cyp2c55, Cyp4a1, Cyp2j3, Cyp2b1,
Cyp2w1, Tbxas1, Cyp2j16, Cyp4f17

Genes annotated directly: enables, IEA; ISO (5):
Cyp2s1, Cyp4f39, Jmjd7, Mical1, Osgin1

Further genes annotated to more specific terms (37):
Akr1c2, Fmo13, Akr1c13, Akr1c19, Degs2, Agmo, Fmo6, Nos1, Hmox2, Dohh, Akr1c12, Akr1c3, Tyr, Mical2, Sqle, Tyrp1, Ch25h, Hmox1, Fa2h, Pcbd1, Akr1c8, Nos3, Kmo, Fmo9, Pcbd2,
Msmo1, Fmol, Miox, Ahr, Cmah, Akr1c1, Akr1c12l1, Akr1c14, Fdx1, Nos2, Mical3, Akr1d1
